Organism: Homo sapiens
Source: miEAA, GO Annotations indirect mature

microRNAs (9):
- hsa-miR-324-3p
- hsa-miR-331-3p
- hsa-miR-760
- hsa-let-7e-5p
- hsa-miR-93-3p
- hsa-miR-92a-3p
- hsa-miR-484
- hsa-miR-296-3p
- hsa-miR-615-3p

microRNA set: valine-tRNA ligase activity (GO:0004832)
